ZNF512 (zinc finger protein 512)
Homo sapiens, ChEA3 tissue library, ovary

Content: genes co-expressed with the factor in samples of this tissue

Co-expressed genes (300):
SINHCAF, WDR48, SF3B1, PREPL, BABAM2, ADNP, GTF2IP4, RAB11FIP2, DHX57, FNBP1L, KIDINS220, TIA1, CREB1, PCMTD2, GABPA, ATF6, CGGBP1, THADA, CFAP36, ZNF148, PTBP2, EIF2AK2, TP53BP2, GPBP1L1, PARP8,
OSGEPL1, RBBP4, PUM2, VEZF1, CWC22, UBXN2B, CRNKL1, ZNF33A, TMEM230, POT1, RASSF9, UBXN10, ZNF644, SLC30A6, GORAB, C2CD5, TSC22D1, ZMYM4, CREB3L4, GTF2I, GPBP1, RIMOC1, ALG10, BICD1, COPA,
RBM39, ZFR, ARID2, ASXL2, ADAM17, FGD4, ZNF322, XRCC5, SYT11, ZKSCAN8, TFG, SPAST, PGGT1B, MSH2, ZBTB33, ZNF680, FASTKD2, MAP4K3, SLC35A5, WBP11, ZNF84, TTC17, MEAF6, IFT52, CCNT2,
IRF2BP2, MAP9, CNST, EPM2AIP1, PTEN, RNF38, ZC3H11A, CPSF3, IFT172, HIBCH, FAM133B, ZMYM2, CEP70, SKIC3, ALG6, RBPJ, CSNK2A1, RAB3GAP2, PPP1CB, ARMC8, ACP1, ATF7IP, ARNT2, LYPD6, ZNF770,
ALG10B, AFTPH, IKZF5, LTN1, RP11-554D14.4, CBLL1, MYNN, ITSN2, PIGC, RALGAPB, HNRNPLL, GOLGA5, COPB2, EXOC4, MOB1A, ASNSD1, IFT74, FANCL, PAN3, ZNF140, WDR35, ZZZ3, UFL1, ELF1, CD9,
PUM1, TBL1XR1, THNSL1, STK38L, KDM5A, ZNF146, STXBP3, MAGED2, DZIP3, PRRC1, ATRAID, CXADR, DAAM1, CHD4, DSG2, H3-3A, ATAD1, TMEM39A, BBX, CACUL1, ATP2B1, TSTD2, RPS27, ENPP4, GPN1,
ING4, DACH1, BROX, ZNF107, TMEM260, EPC2, C5orf22, LAMTOR3, RICTOR, SEC22B, PARP4, CCDC181, ARB2A, SMIM30, CEP57, CLUL1, BICRAL, TAX1BP1, AP3M1, NCK1, SMARCAD1, FBXO21, TAF1A, BCAT1, LTA4H,
SOCS5, TET1, SRPK2, BMPR1B, FAM120B, BTF3L4, MXI1, DCUN1D1, DYRK4, ATXN7L3B, LAMP2, CLDN12, KLF12, RP11-554D14.2, ILF2, HNRNPR, NCOA1, MIER1, TES, ARL13B, TMEM184C, TRMT1L, RBMXL1, ZNF24, MED21,
IQCK, TGDS, ZNF664, USP54, SUMO1, KRIT1, PAIP1, PPIL4, EIF3M, ZNF184, C1orf198, NOL8, SIKE1, NCSTN, TPM4, TRIP12, SPTY2D1, ICE1, SEC62, TRAM1L1, ABI2, STON1, ZNF518A, PIK3R4, STAMBP,
C5orf15, CCDC146, EQTN, PKP2, IFT57, STRBP, CAB39L, LMAN1, TTC3, TBC1D15, DNALI1, TBC1D23, UBXN4, HMG20A, HMGN1P7, FRMD4B, RNF138, WARS2, DDX50, RAB5A, ZNF260, MSANTD4, FOXN2, SCAF8, PMS1,
PRPF40A, TSPAN3, ELMOD2, ADD3, SLC71A1, PPP4R3B, TAS2R38, AGBL5, RIOX2, KRCC1, KRAS, KLF5, KDM5B, TP53BP1, ARID5B, ORMDL1, ZNF649, PAIP2B, CDH2, RLF, BTBD8, NEDD1, ZC3H14, RPS25, SRFBP1,
SKIL, ZNF138, XRN2, FAM81B, MTNAP1, PTCD3, EXTL2, PAPOLG, KMT5B, SPART, MYEF2, TCEAL9, TGIF2, BBS10, ARL5B, HBP1, PCNP, ELF2, ERBB4, IREB2, FANCF, TMTC4, PPHLN1, SEPTIN2, ZNF93
